Organism: Mus musculus
Source: Enrichr library Allen Brain Atlas
Set type: genes expressed above or below the brain average in a brain structure
Resource: http://www.brain-map.org/

Up-regulated or higher (301):
Tprkb, Zfp3, C16ORF62, Adgrf1, Ttc34, Slc6a16, Cth, Lig1, Pigz, Col2a1, C10ORF71, Irx1, Mospd3, LOC100505478, Leprot, Slc39a6, Cln8, Thtpa, Hoxa2, Tbk1, Bbx, Krt73, Rwdd3, Cr1l, Folr2,
Pygo2, She, Ly6g6d, Plac8, Map4k5, Pnck, Slc5a6, Vsig10l, Lpin1, Lrrc34, Slc27a2, Tbx15, Sh2d4a, H3c8, Ptprt, Abcc9, Msh6, Tmem43, Taf5, Hectd3, F11, Usp5, Ghrh, Vsx2, CLCA4,
Plxnb3, Slco1c1, Hoxc4, Ddx11, Dytn, Pak4, Ghr, Triobp, Kcna5, Hmga1, Sat2, Hmgxb3, Xpnpep2, Pex11b, Ncoa7, Il21, Prkaa1, Ehd4, Sycp3, Ift74, Gpx5, Msgn1, Tmem192, Il33, Zbtb7c,
Bhmt2, Lcor, Kdm5d, Tyw3, Dnajc9, Tarm1, Tyms, Ptprm, Lmx1a, Fech, Bcar1, Armcx5, Srprb, Mavs, Pax4, Wdr70, Fgl1, Or51i2, Nus1, Mvd, Adgrv1, Klhl25, Alg6, Lcn10, Fam111a,
Ywhaz, Tas2r138, Hoxb2, Parn, Wnt4, Scarb1, Cib4, Ppp2r3c, Hjurp, Plk3, Mrps22, Crppa, Spo11, Nudt18, Atp2c2, Arhgef1, Taar9, Mpp1, Ggn, SERPINA3, Spaca7, Mtor, Depdc7, Klf1, Vrtn,
Jag2, Chrnb1, Pinx1, Cidec, Bpifa3, Dcp2, Pth2r, Pus7, Slc25a25, ZNF251, Pdzk1, Atg14, Casp8ap2, Kcna7, Kcna10, Cdca4, Dennd2c, Unc93a, Pcdhgb1, Fuz, Edem1, Cela1, Fgf20, Pam16, Chrnb3,
Crispld2, Prune2, Phox2a, Gfus, Pigt, Asb11, C2, Hoxb5, Ints11, Adamdec1, Tmc4, Gpbp1l1, Galnt12, Wnt16, Meox1, Ddx60, Eme1, Asb2, Pou2af3, Dipk1a, C16ORF58, Ankrd61, C1ORF52, C8ORF59, Phkg1,
Fktn, Wnt2b, Szt2, Ostc, Apoa5, Tbc1d5, Dtd1, Tnfsf14, Cimip2b, Prss21, Apol6, Nynrin, Cabp4, Lhfpl3, Tmt1a, Tlr5, Cenpp, Tcea3, Psmf1, Lrriq4, Fam170b, Dut, Blmh, Nfatc2ip, Dynlt2b,
Hoxc6, Sprr1a, Tyr, Lsp1, Mettl15, Ubxn7, Slc2a4, Kif26b, Nmral1, Nkiras2, Pknox1, Pikfyve, Rpl37a, P2rx2, Cysltr1, Ly6g6c, Nudt15, Pax8, Jak3, Tm2d1, Ing1, Spdya, Adcy10, Capn3, Znrf4,
Cd46, Rasgrp3, Ly75, Zfp654, Lvrn, Kat5, Cyp26b1, Helt, Usp8, Ghsr, Zfp579, Bpnt2, Pax7, Eif3f, St8sia4, Gab1, Nsdhl, Prss42, Prrx2, Ak3, Siglece, Stil, Rab7b, Tlx1, Eif5,
Gbp6, Cd80, Zbtb1, Rsad2, Plcd1, Fads3, Mrpl19, Wdr89, Foxo4, Dmac2l, Bend3, Stab2, Rgs10, Olig3, Gemin5, Gpr157, Ccr2, Wfikkn1, Slc4a8, Rnf168, Etv3, A4galt, Atp6v0a1, Eppk1, Ccm2,
Angptl6, Fam174a, Tfap2d, Glt1d1, Ddr1, Nod2, Art5, Wnt10b, Slc18a3, Tapbp, Crlf2, Ankrd60, Prg3, Tab1, Hoxb3, Tsc22d4, Tmem225, Copg2, Prlhr, Tmco5a, Nat1, Zfp142, Agr2, Cenpi, Olfm4,
Mixl1

Down-regulated or lower (300):
Acad8, ADH1C, Agpat1, Agxt, Airim, Alas1, Aldh6a1, Alkbh7, Amacr, Ano1, Anpep, Api5, Apip, Apold1, Armc5, Arsk, Atad1, Atf7ip, Aup1, B3gnt3, Batf3, Bhlha15, Bmp15, Bnip2, Brox,
C11ORF24, C11ORF30, C11ORF68, C11ORF88, C17ORF58, C17ORF98, C19ORF45, C19ORF70, C1ORF112, C1ORF54, C5ORF30, C6ORF201, C9ORF135, Ca13, Catsperg2, Cbfa2t3, Ccng1, Ccnl2, Cd40, Cdc42ep1, Cdc42ep2, Cdca3, Ces4a, Chac2, Chchd6,
Chmp7, Chrdl1, Clca1, Clps, Cnot6l, Col22a1, Commd3, Copb1, Cort, Cplx4, Cwf19l1, Cybb, CYP3A5, Dars2, Dcakd, Dctpp1, Dennd1c, Derl2, Dgkg, Dhrs7b, Dnaaf4, Dnai4, Dnajc4, Dnase1l3, Eaf2,
Ebi3, Ebp, Ect2, Edaradd, Edn2, Eef1g, Efcab5, Egfl7, Eif3m, Ell, Emcn, Emp3, Enox1, Epcam, Esco1, Exosc7, F2rl1, F3, FAHD2B, Fam110a, Fam180a, Fam20b, Fancb, Farp2, Fblim1,
Fbxo30, Fcgr2b, Fcna, Fermt1, Fgf5, Flad1, Flcn, Fmo1, Gal3st1, Gamt, Gapvd1, Gast, Gata5, Galt, Glb1l2, Gpr141, Habp2, Hacl1, Hacl2, Hbs1l, Hgfac, Hmgcs2, Hook2, Hsd17b4, Hsf5,
Hyal3, Il1r2, Il4, Il9r, Inpp1, Kansl1, Kcnk16, Kcnu1, Kdm3a, Kdm5b, KIAA1598, Klf15, Kmt5b, Kmt5c, Kras, Large2, Ldhc, Lipn, Lman1, Lmbr1, Lpo, Lrguk, Lrrc3b, Lrrc40, Lrrc42,
Mad2l1bp, Marveld3, Mau2, Mcrip1, Med6, Med7, Megf6, Mettl25b, Mettl8, Mgst1, Mmp12, Mpg, Mpl, Mrps16, Mtmr10, Myadml2, Myo5c, Nadsyn1, Nagpa, Nans, Nars2, Nck1, Nck2, Ndufaf3, Ndufb11,
Necap2, Nipal2, Nme7, Nono, Nox4, Npepps, Npm3, Nudc, Nup42, Nup50, Nup88, Nxt1, Or1b1, Or52b2, Or52i2, Padi6, Pank3, Papss2, Parvg, Pdc, Pdcd5, Pdx1, Pdzd4, Pecr, Pex7,
Phf23, Pigyl, Pik3r6, Plac1, Plcl2, Plekhf1, Plekhg6, Plpp5, Polr2d, Pou1f1, Prkrip1, Prr12, Rbm27, Rcc1, Rcn3, Reep3, Rexo2, Rfesd, Rhod, Rilpl2, Rln1, Rmi1, Rnf185, Rnft1, Rpe,
Rpl22, Rpl27, Scamp4, Scly, Scyl3, Sdhc, Sema5b, Senp6, SERPINA1, Serpinc1, Sap130, Sgce, Sh3yl1, Sike1, Sirt3, Slc15a2, Slc26a11, Slc37a3, Snrnp25, Snrnp35, Spata2, Spats2, Spcs1, Spp2, Sqor,
Srpx2, Ssr3, St18, St6gal2, St8sia6, Stat6, Stk16, Sytl4, Tagap, TAS2R10, Tbc1d10a, Tbc1d13, Tcea1, Tecpr1, Tert, Tex13a, Thyn1, Tmbim6, Tmem129, Tmem154, Tmem200a, Tmem71, Tom1, Tpsg1, Tram1,
Trem1, Txnrd2, Ube2h, Ube2i, Ube2t, Uhrf1, Unc45a, Upp2, Usp24, Vps45, Vti1b, Wipf1, Wwtr1, Xpo1, Zc3h10, Zfp346, Zfp42, Zfp473, Zfp551, Zfp90, Zkscan14, Zmynd11, ZNF334, ZNF644, Zswim1

Gene set: r9 part of dorsal parvicellular reticular formation
